Organism: Homo sapiens
Source: Harmonizome dataset GeneSigDB Published Gene Signatures
Set type: PubMedID
Association: gene-PubMedID associations by PubMedID of publication reporting gene signature
Measurement: association by data aggregation

Genes (49):
BCL3, MZT2A, ST6GAL1, ARHGAP25, HMGB2, CENPF, RRM1, GINS2, RCC1, PDSS1, ZWINT, STAT3, CKS2, RIGI, HLA-E, CENPA, HMMR, RPA3, ZFP36, SLC2A3, TYMS, CTPS1, SMC4, SEL1L, H2AX,
CDC20, CD37, RNASEH2A, MKI67, CENPM, FEN1, ASF1B, RGS1, TACC1, FANCI, ABCB1, ASPM, HLA-C, ITGAM, HLA-G, TPP1, SMARCA2, RAB29, GMNN, FCMR, BUB1B, BUB1, POLD3, KLF2

Gene set: 18416598-SuppTable3
Study: PMID:18416598
Link: http://genesigdb.org/genesigdb/signaturedetail.jsp?signatureId=18416598-SuppTable3
